Organism: Rattus norvegicus
Source: Gene Ontology annotations
Aspect: biological process
Evidence codes: ISO sequence orthology

Genes annotated directly (1):
- Mir708 (microRNA 708): involved in, ISO

Further genes annotated to more specific terms (155):
Aars2, Abhd17a, Abhd8, Adcy7, Akt1, Ankrd17, Atat1, Aurkb, Banf1, Birc2, Brcc3, Brcc3dc, Btk, C1qbp, Casp1, Casp4, Casr, Cd36, Cd36l1, Cptp, Csnk1a1, Ddx3x, Ddx60, Dhx33, Dhx35,
Dhx58, Egfr, Eif2ak2, Enpp3, Erbin, F2rl1, Fam120a, Fbxl2, Gbp2, Gbp5, Gnas, Gpatch3, Gramd4, Hcfc2, Hdac6, Herc6, Hmgb1, Hspa1a, Hspa1b, Hspa8, Irgm, Itch, Kat2a, Kcnk13, Kcnk6,
Lamp2, Lats1, Lats2, LOC134486712, Lyn, Lyplal1, Map3k7, Mapk8, Marchf5, Mark4, Mavs, Mefv, Mir21, Msr1, Mul1, Myd88, Myo1f, Nagk, Nek7, Nlrc3, Nlrx1, Nop53, Nploc4, Oasl, Ogt,
Or6a2, P2rx7, Parp1, Pcbp2, Peli1, Peli2, Peli3, Pikfyve, Plcg2, Pld3, Ppp2ca, Ppp6c, Ppt1, Prkd1, Prkdc, Prmt5, Ptpn22, Ptprs, Pum1, Pum2, Rab7b, Riok3, Rnf125, Rnf170, Rnf39,
Rsad2, Rtn4, Sec14l1, Sirt2, Slc15a2, Slc15a3, Slc15a4, Slc19a1, Slc46a2, Smpdl3a, Spsb3, Src, Stmp1, Syk, Tab1, Tarbp2, Tasl, Tax1bp1, Tirap, Tkfc, Tlr4, Tlr6, Tlr9, Tnfaip3, Trem2,
Treml4, Trex1, Trim10, Trim11, Trim15, Trim3, Trim31, Trim65, Trim69, Tspan6, Ubqln1, Ufd1, Usp15, Usp17l8, Usp17la, Usp17la2, Usp17lh, Usp18, Usp50, Wdfy1, Zc3hav1, Zcchc3, Zdhhc1, Zdhhc12, Zdhhc18,
Zdhhc3, Zdhhc5, Zdhhc9, Znfx1, Znrf4

GO term: regulation of cytoplasmic pattern recognition receptor signaling pathway
Any process that modulates the frequency, rate or extent of a cytoplasmic pattern recognition receptor signaling pathway.
Identifier: GO:0039531
Synonyms: regulation of cytosolic pattern recognition receptor signaling pathway
Parent terms: is a regulation of pattern recognition receptor signaling pathway; is a regulation of intracellular signal transduction
Regulates: regulates cytoplasmic pattern recognition receptor signaling pathway
Child terms with annotated genes: regulation of toll-like receptor 3 signaling pathway (11); regulation of toll-like receptor 7 signaling pathway (6); regulation of toll-like receptor 8 signaling pathway (3); regulation of toll-like receptor 9 signaling pathway (19); regulation of toll-like receptor 13 signaling pathway (1); negative regulation of cytoplasmic pattern recognition receptor signaling pathway (64); regulation of MDA-5 signaling pathway (10); regulation of RIG-I signaling pathway (25); regulation of nucleotide-binding domain, leucine rich repeat containing receptor signaling pathway (14); regulation of inflammasome-mediated signaling pathway (60); positive regulation of cGAS/STING signaling pathway (16)
